# lipid translocation

Organism: Homo sapiens
Source: Gene Ontology annotations
Aspect: biological process
Evidence codes: IEA electronic annotation

The translocation, or flipping, of lipid molecules from one monolayer of a membrane bilayer to the opposite monolayer.

Genes annotated directly: involved in, IEA (13):
ABCA12, SPNS2, ABCG1, PITPNB, MFSD2B, PITPNM2, MFSD2A, PCTP, PITPNA, PTCH2, PTCH1, PITPNM1, ABCA3

Complexes and other annotated entities (11):
- ATP8B2 (ATPase phospholipid transporting 8B2)
- ATP8B4 (ATPase phospholipid transporting 8B4 (putative))
- ATP11C (ATPase phospholipid transporting 11C (ATP11C blood group))
- ATP10A (ATPase phospholipid transporting 10A (putative))
- ATP8B3 (ATPase phospholipid transporting 8B3)
- ATP10D (ATPase phospholipid transporting 10D (putative))
- ATP11B (ATPase phospholipid transporting 11B (putative))
- ATP11A (ATPase phospholipid transporting 11A)
- ATP8B1 (ATPase phospholipid transporting 8B1)
- ATP10B (ATPase phospholipid transporting 10B (putative))
- ATP8A1 (ATPase phospholipid transporting 8A1)

Further genes annotated to more specific terms (55):
- ABCA1 (ATP binding cassette subfamily A member 1)
- ABCA2 (ATP binding cassette subfamily A member 2)
- ABCA4 (ATP binding cassette subfamily A member 4)
- ABCA7 (ATP binding cassette subfamily A member 7)
- ABCB1 (ATP binding cassette subfamily B member 1)
- ABCB4 (ATP binding cassette subfamily B member 4)
- ABCC1 (ATP binding cassette subfamily C member 1 (ABCC1 blood group))
- ANO3 (anoctamin 3)
- ANO4 (anoctamin 4)
- ANO5 (anoctamin 5)
- ANO6 (anoctamin 6)
- ANO7 (anoctamin 7)
- ANO9 (anoctamin 9)
- ATG9A (autophagy related 9A)
- ATG9B (autophagy related 9B)
- ATP10A (ATPase phospholipid transporting 10A (putative))
- ATP10B (ATPase phospholipid transporting 10B (putative))
- ATP10D (ATPase phospholipid transporting 10D (putative))
- ATP11A (ATPase phospholipid transporting 11A)
- ATP11B (ATPase phospholipid transporting 11B (putative))
- ATP11C (ATPase phospholipid transporting 11C (ATP11C blood group))
- ATP8A1 (ATPase phospholipid transporting 8A1)
- ATP8A2 (ATPase phospholipid transporting 8A2)
- ATP8B1 (ATPase phospholipid transporting 8B1)
- ATP8B2 (ATPase phospholipid transporting 8B2)
- ATP8B3 (ATPase phospholipid transporting 8B3)
- ATP8B4 (ATPase phospholipid transporting 8B4 (putative))
- ATP9A (ATPase phospholipid transporting 9A)
- ATP9B (ATPase phospholipid transporting 9B)
- CDC50A (cell division cycle 50 P4-ATPase accessory subunit A)
- CDC50B (cell division cycle 50 P4-ATPase accessory subunit B)
- CLPTM1L (CLPTM1 like)
- P2RX7 (purinergic receptor P2X 7)
- PLSCR1 (phospholipid scramblase 1)
- PLSCR2 (phospholipid scramblase 2)
- PLSCR3 (phospholipid scramblase 3)
- PLSCR4 (phospholipid scramblase 4)
- PLSCR5 (phospholipid scramblase family member 5)
- RFT1 (RFT1 glycolipid translocator homolog)
- SERINC2 (serine incorporator 2)
- SERINC3 (serine incorporator 3)
- SERINC5 (serine incorporator 5)
- SLC66A2 (solute carrier family 66 member 2)
- STXBP1 (syntaxin binding protein 1)
- SYT1 (synaptotagmin 1)
- TMEM41B (transmembrane protein 41B)
- TMEM63B (transmembrane protein 63B)
- TRPC5 (transient receptor potential cation channel subfamily C member 5)
- VDAC2 (voltage dependent anion channel 2)
- VMP1 (vacuole membrane protein 1)
- XKR4 (XK related 4)
- XKR6 (XK related 6)
- XKR7 (XK related 7)
- XKR8 (XK related 8)
- XKR9 (XK related 9)

Identifier: GO:0034204
Synonyms: intramembrane lipid transfer
Parent terms: is a lipid transport; is a regulation of membrane lipid distribution
Child terms with annotated genes: glycolipid translocation (1); phospholipid translocation (54); sphingolipid translocation (4)
